Organism: Homo sapiens
Source: Harmonizome dataset HMDB Metabolites of Enzymes
Set type: metabolite
Association: protein-metabolite associations by manual literature curation
Measurement: association by literature curation

Genes (34):
APOA1, APOA4, APOA5, APOB, APOC3, APOE, CD36, CEL, CES1, CETP, CPT1A, CPT1B, CPT2, DGAT1, DGAT2, LIPA, LIPC, LIPE, LIPF, LIPG, LPL, MGLL, MOGAT1, MOGAT2, MOGAT3,
MTTP, P4HB, PLB1, PNLIP, PNLIPRP1, PNLIPRP2, PNPLA3, PNPLA4, SLC27A1

Gene list: TG(20:3n6/20:0/18:4(6Z,9Z,12Z,15Z))
Link: http://www.hmdb.ca/metabolites/HMDB53707
